Organism: Homo sapiens
Source: Gene Ontology annotations
Aspect: biological process
Evidence codes: IBA biological aspect of ancestor; IDA direct assay; IEA electronic annotation; NAS non-traceable author statement

Genes annotated directly (7):
- AKR1D1 (aldo-keto reductase family 1 member D1): involved in, IDA PMID:7508385
- CYP11A1 (cytochrome P450 family 11 subfamily A member 1): involved in, IEA
- CYP46A1 (cytochrome P450 family 46 subfamily A member 1): involved in, IEA
- DHRS2 (dehydrogenase/reductase 2): involved in, NAS PMID:7556196
- HSD17B10 (hydroxysteroid 17-beta dehydrogenase 10): involved in, IDA PMID:12917011
- HSD3B1 (hydroxy-delta-5-steroid dehydrogenase, 3 beta- and steroid delta-isomerase 1): involved in, IBA
- HSD3B2 (hydroxy-delta-5-steroid dehydrogenase, 3 beta- and steroid delta-isomerase 2): involved in, IBA

Further genes annotated to more specific terms (17):
TSPO, FSHB, CACNA1H, CYP11B2, AKR1C4, SCP2, SRD5A1, DHRS9, AKR1C1, AKR1C3, STAR, AKR1C2, LHB, AKR1B1, EDNRB, CYP17A1, CYP11B1

GO term: C21-steroid hormone metabolic process
The chemical reactions and pathways involving C21-steroid hormones, steroid compounds containing 21 carbons which function as hormones.
Identifier: GO:0008207
Synonyms: C21-steroid hormone metabolism
Parent terms: is a steroid metabolic process; is a hormone metabolic process
Child terms with annotated genes: C21-steroid hormone biosynthetic process (11); aldosterone metabolic process (4); progesterone metabolic process (12)
